GO term: cytoplasmic periphery of the nuclear pore complex
Species: Rattus norvegicus
Database: Gene Ontology annotations
Description: Cytoplasm situated in close proximity to a nuclear pore complex.
Identifier: GO:1990723
Parent terms: is a perinuclear region of cytoplasm
Aspect: cellular component
Evidence codes: IDA direct assay

Genes annotated directly (2):
- Ranbp2 (RAN binding protein 2): located in, IDA PMID:7775481
- Rangap1 (RAN GTPase activating protein 1): located in, IDA PMID:9019411
